# endothelin B receptor binding

Organism: Mus musculus
Source: Gene Ontology annotations
Aspect: molecular function
Evidence codes: IBA biological aspect of ancestor; IEA electronic annotation; ISO sequence orthology

Binding to an endothelin B receptor.

Genes annotated directly (3):
- Edn1 (endothelin 1): enables, IBA; ISO; IEA
- Edn2 (endothelin 2): enables, IBA; IEA; ISO
- Edn3 (endothelin 3): enables, IBA; IEA; ISO

Identifier: GO:0031708
Parent terms: is a bombesin receptor binding
